OBP1 binding targets (part 1 of 3)
Arabidopsis thaliana, Plant Cistrome DAP-seq (O'Malley et al. 2016)

Family: C2C2dof
Product: OBF binding protein 1
GEO sample: GSM1925193
Assay: DAP-seq on native, methylated leaf genomic DNA
Peaks: 23458
Target rule: peak summit from 1,000 bp upstream to 200 bp downstream of the gene start

Genes with a peak near their start (7435):
AT1G22230, POR C, MKK3, AT5G66070, AT5G56810, AT1G61105, NADK1, DRM1, AT1G65541, AT5G46780, AT1G18810, 3xHMG-box1, GUS3, AT4G16451, AT5G19960, AT4G10925, AT3G26930, AGL21, AT3G46570, AT5G49334, SVL3, MC1, AT5G51270, AT2G04675, FUT8,
AT3G19790, UXS6, AT1G07680, MRL7, LOX4, AT1G78210, AT5G47260, SCPL15, NUDT22, AT1G15090, AT1G07470, AT1G55440, ARFB1A, AT1G23150, scpl10, GATA23, AT1G02391, AT3G44780, AT1G77910, AT3G07320, GSL09, SERAT2;1, AT1G66760, AT2G24440, AT4G24930,
ALL1, AT1G73875, AT1G14820, FHL, AT2G23890, AT4G39235, AT1G67590, AT5G65920, AT2G30320, AT2G24880, AT4G33140, PAD3, AT2G30362, AT3G20380, AT3G03550, RALF23, AT1G19160, AT2G16980, AT5G50130, PAP20, DAR3, AT3G60310, AT5G33330, AT1G24480, SDG29,
AGL86, cPT8, AT5G15845, AT2G36780, PFA-DSP3, NRPB10, AT5G58950, PTL, MYB68, AT4G33820, AT5G15802, AT1G36920, CRF2, NPY3, AT5G44060, BGLU15, HWS, AT5G40400, ADF4, AT1G27385, AT4G33440, GONST5, AT4G37900, AT5G18460, GLU1,
AT1G25472, AT3G48060, MKK7, NAC099, AT3G50050, AT2G46520, AT1G64180, AT2G37160, AT3G56810, SYP52, PME1, ATM1, AT4G20430, AT3G06150, AT1G02290, AT3G27640, AT3G05858, AT4G08039, AT5G66950, SCRL14, AT1G22882, AT1G73900, HB30, NF-YA3, LACS9,
AT3G14730, AT1G63240, LAG1, AT1G50470, AT1G19000, DPD1, AT3G59670, AT1G67880, AT5G16070, AT3G30230, AT5G08230, AT4G10680, AT4G11270, AT5G27790, PIF7, AT5G15254, AREB3, AT4G14930, AT2G46670, AT2G19350, DEL1, AT5G62800, AT5G06670, ARP9, NAT7,
AT3G21470, POK, scpl50, AT1G14480, RPT5B, AT3G26750, AT3G21310, AT4G23040, CYP708A2, AT5G07790, AT1G60160, AT5G61190, MLP165, AT5G02435, PTI1-4, AT4G01593, ABCG14, CYP706A4, TBP2, AT5G62780, AT3G63380, AT1G63510, NUP1, AT3G58720, XLG2,
RLP38, AT2G46455, AT5G67430, APC8, AT1G06450, CHX9, AT5G44950, AT3G62460, ATN, HVA22B, AT2G20050, AT3G15800, AT5G20885, AT4G33565, AT3G22968, AT3G54210, AT3G17370, AT1G04890, BAM3, WSIP2, NF-YA5, AT2G02410, SZF1, AT1G18210, AT2G19710,
AT3G52490, ATMPK13, AT2G37520, NF-YA6, LPP3, ZIFL1, FBH2, EDA32, AT1G10120, AT5G52965, AT1G64140, AT2G05790, AT1G73760, AT1G80831, AT5G19870, AT3G58310, AT4G08730, SYP112, AT3G60070, AT5G14970, EP3, APEM9, AT2G21550, NEK2, AT3G25580,
CPL3, NFU3, BLH6, AT1G45332, AT2G18750, AT5G22920, emb2076, AT5G08660, AT1G53790, TOE2, AT1G02470, AT4G26490, AT1G77040, BGLU28, AT5G02930, ATCSA-1, AT3G03770, AT1G51610, AT3G01750, APG2, NS1, AT3G22275, CNGC15, EXPB6, AT1G72416,
AT5G53880, MUB4, AT3G11760, AT5G07310, AT1G12423, AT1G57790, AT1G73440, HCT, ZW18, LCR39, CDC20.4, AT4G36520, AT1G77060, ZIF1, AT1G18382, UNE12, GOX2, AT2G03470, AT5G22210, AT4G20800, AT4G08940, NTMC2T6.2, AT4G04953, AT5G54580, AT3G19500,
AT1G49420, AT2G38090, AT1G53120, MAKR5, SDH4, AT5G14710, TRM5, RHA3B, AT2G05540, AT3G59300, AT2G25220, AT3G28870, AT1G16760, MBD9, AT1G50380, AT4G28181, AT4G13590, F8H, PLA-I{beta]2, MEF29, AT1G19430, ORP4C, EM1, AT2G02290, AT1G01490,
AT2G35580, PSKR2, AT5G41620, TGA7, GRX480, PUX2, AT1G15670, AT3G42660, AT2G38900, AT4G33770, AT1G50080, AT3G13277, AT3G57280, EHD1, AT3G49140, EXPA9, AT1G45010, AT2G19582, AT1G07120, RAC3, AT3G04545, AT2G40480, AT3G14160, AT5G42370, AT4G09070,
AT3G59660, AT4G18150, PUM20, AT4G04315, AT1G76700, AT5G59732, AT5G52280, ASG4, KT2, PYD1, AT1G23201, AT5G14590, AT2G05914, GATL2, AT3G07620, AT2G01023, AT5G22540, AT5G10980, NRPD7, LFY, AT3G01960, AT1G70400, AT3G62050, CHI, AT4G11670,
GA2OX2, AT3G10526, AT1G31940, AT5G61390, AT4G37022, TGG1, HEME2, AT1G61910, XTH10, BUBR1, AT2G03822, AT1G71360, AT2G01780, KUOX1, AT5G40980, RABA5E, AT3G51130, AT3G02220, AT1G76994, MTA, AT5G01590, CRR3, AT2G20142, FLK, AT2G43530,
AT3G16280, AT4G00940, AT1G49840, AT2G30460, AT2G40233, AT4G00960, AT1G11050, EC1.2, AT5G42053, AT2G05420, AT1G69610, AT3G54400, AT4G39830, AT5G44150, TRM24, AT4G00130, AT5G63225, AT5G03980, AT2G04750, AT1G10530, AT5G13410, AT1G80360, AT3G48390, GAUT2, AT5G02760,
AT3G19100, AT1G61090, AT3G27230, AT3G57965, AT3G49142, AT3G56480, AT5G46874, AT1G09040, AT2G24615, AT5G41470, AT2G42720, AT4G14740, EXT12, AT1G56100, AT2G31390, AT3G15578, ARF2, AT1G06810, SK20, AT1G06890, MIR168a, AT1G50730, AT2G35360, RTFL10, AT5G61400,
AT5G65660, AT4G13266, MEE5, AT5G66420, AT2G46250, AT1G64195, AT3G59730, AT1G64142, AT5G53930, TTR1, AT1G48170, AT5G52882, ROXY1, GATA19, AT5G42200, AT3G13560, CKS, AT5G15640, AT4G26540, AT5G07040, EXPA15, CRK18, SRF2, ABCB1, AT2G45460,
SULTR1;3, AT5G46920, AT1G59630, EXL4, AT1G21530, G18E, ASD2, AT5G57860, AT4G03420, CIPK23, AT5G24610, FAC19, AT1G25320, RPT6A, MIR870, AT2G27730, HEB1, AT5G25040, AT3G57210, AT2G26380, IDH-VI, AT3G19030, AT-HSFB2B, SHP2, ZIP12,
AT1G77480, AT5G56070, AT5G63063, AT3G23390, AT1G07200, PRPS20, PDE340, CPK14, AT2G34810, MYB305, AT3G29075, AT5G23480, GRF1, WRKY29, MOL1, SARK, ATSPS4F, AT5G58680, TCP8, LHCB4.1, AT1G60060, AT5G42500, CLE9, AT2G41060, AT5G65300,
CYCT1;1, AT1G27135, AT5G54210, GPP1, AT2G20620, AT3G22940, AT1G80245, AT4G37690, AT1G55950, AT5G63710, AT2G46150, SK7, AtIPCS2, LOX3, AT5G18230, HB32, AT3G13480, ABCG42, AT3G05540, AT1G58602, MIR319a, AT1G13010, AT2G47120, AT4G31660, AT5G18840,
AT2G13720, AT2G32760, AT1G06420, AT2G39795, BETA-VPE, emb1974, TBL32, AT2G36410, AT1G43810, AT3G22970, AT5G16110, UMAMIT45, AT1G70630, CAM5, NAC100, AT5G14940, H2AXA, GRF9, MRB1, AT5G16090, AT3G22142, MPK1, AT5G05985, AT2G07170, MYC2,
AT1G55475, AT5G06700, YSL5, AT4G36970, ROPGEF10, AT2G34186, AT2G03500, AT3G26747, mSFC1, PDE345, AT3G28243, MAP2B, AT5G49140, MAF5, AT4G38825, AT2G31432, AT1G27170, AT1G29950, AT3G23605, TCP20, AT2G44280, AT1G05920, AT3G42155, EDR1, AT3G09930,
AT3G07500, AT5G01470, AT4G14230, AT3G54630, AT2G24040, EMB2296, AT5G56990, AT1G26540, AT2G33490, AT5G02730, MES5, IMPA-6, AT1G71110, AT1G53380, AT5G07980, MNS2, BGLU41, AT3G46190, AT1G07220, GLYR1, AT2G27130, AT3G19680, AT4G23440, AT2G40400, MEF21,
PDLP6, CNGC1, AT5G45200, AT1G67623, TADA, AT3G03010, PRA1.G2, TCX2, CCB1, AT3G23180, AT1G64910, LBD18, PPR596, AT1G76550, MIR824, AT1G65810, AT1G21400, AT5G19130, AT4G29450, AT5G20500, AT3G54680, CEP1, DWA2, AT4G39750, AT1G51730,
AT2G17990, AT5G54460, BOB1, ZF14, ADS1, ACA1, AT5G28690, VDD, OFP7, AT2G23790, AT3G28820, AT1G19320, AT2G05915, AT1G07660, AT3G09440, AT1G18415, AT5G27889, AGL13, AT5G01365, MAPKKK7, ATPXG2, AT2G17960, AT4G12825, LCR47, KAB1,
AT5G05960, GSL12, ACLA-3, AT3G25190, AT1G22110, MAKR3, AT1G04684, AT1G61920, U2.7, AT2G48020, AT3G61950, CAB2, AT1G26290, AT3G62820, AT4G35987, HA5, UGT85A1, PAP18, RAB7A, AT1G79980, AT4G26582, AT1G20735, AT2G43480, AT4G28811, AT5G51190,
AT4G39240, BCA3, AT4G08450, emb1703, CRCK2, AT1G14990, RLP19, UBC19, MIR399a, AT4G05632, AT1G29520, AT2G36724, AT1G79480, AT3G01450, AT1G51340, AT-HSFA7B, AT5G54930, AT3G23940, AT3G06330, ORC4, FDM1, PAP17, AT4G33960, GSTF2, AT1G09980,
PAP2, MIR849, AT1G75170, VAT1, AT5G10890, BG5, AT5G46850, AT5G23027, AAC1, NdhN, SPX2, ALIS1, AT2G20060, LCR68, AT3G13980, AT1G05060, AT1G06700, AT5G07360, AT5G18980, AT5G40960, AT4G06536, RTFL9, AGP41, AT3G54160, SNAP33,
MIR447b, LEP, AT3G02560, AT3G44955, MYC4, AT1G80810, AT3G29130, AT3G13845, GEX2, GUT15, SR1, SFR2, AT5G47550, AGAL1, HDG12, AT1G03457, AT1G21326, AT5G17730, PSK5, LPP2, PRA1.A2, AT5G07475, AT5G45745, AT2G18938, SmD3,
DRT101, PUM13, AT1G56400, RAC10, AT2G41451, AT5G55100, TCP4, UBC36, AT2G39860, AT2G35170, ARR15, KNAT7, AT4G31020, AT5G42430, AT1G75295, SEOa, AT1G77940, PIS2, AT1G15490, AT1G07160, DIR1, AT5G44720, AT2G27420, MIR169l, AT5G04710,
AT5G47440, U2.2, AT4G19050, ERF7, AT1G55210, AT4G21970, BGLU3, HAB1, ENODL9, CHX3, AT1G20823, NTL, AT4G10650, AT1G78010, MYB55, AT3G62970, UCP5, AT5G24710, AGD9, PGR5-LIKE A, AT1G33170, MAN7, FIP2, AT5G05965, AT2G38465,
SHY2, AT2G33180, ZIP6, AT3G10015, AT5G41180, CA2, AT3G10190, ATAUX2-11, AT4G31330, AT5G17795, AT5G55770, AT1G11160, FKBP13, ERF110, AT1G13830, CASP, ST2A, DEK1, AT1G52350, DREB2B, GLR2.1, AT3G23680, AT3G63050, GH9C3, SECA2,
AT1G76110, AT1G02020, AT3G11385, AT4G15080, GLR3.5, AT2G43110, UBC14, AT5G16567, AT2G25690, AT5G64150, AT2G17723, CRK1, AT1G72860, AT2G33360, AT3G46680, GDI1, AT3G54120, AT2G44800, AT5G40910, LHCB2.1, AT1G48745, AT5G06610, AT5G41605, AT3G09040, WIN2,
AT3G24200, AT1G28100, AT3G49055, PIRL1, AT4G29690, AT1G74860, AT2G26390, AT4G00980, ERD15, AT2G21220, AT3G51230, AT2G31810, MTO2, AT2G23360, MAPKKK14, WRKY30, AT3G01660, TPR3, AT3G04700, PLDGAMMA1, AT5G14330, AT1G47495, TPR12, AT5G35160, AT4G15242,
MGP1, PLC9, AT4G17960, AT3G32036, AT1G02260, AT5G47170, AT1G17930, AT1G70340, AT5G35430, AT3G55672, AT5G01740, SERK5, PHS2, AT3G23310, PLA-I{gamma}1, AT5G59450, AT2G34400, AT4G37530, MLO8, UBP16, AT1G77885, AT1G50110, AT5G56440, LCR15, AT3G44150,
AT3G54190, AT4G37250, AMT2, AT1G05562, AT3G63240, IDD16, NAC049, AT2G22760, AT2G18670, DEL2, CYTC-2, PRA1.B6, AT5G44490, AT3G61678, ZFP8, AT1G21520, ENDO2, AT3G24420, PIP1;5, AT4G17720, AT2G01370, AT5G61120, AT2G32340, AT3G14780, RSZ22,
AT5G14160, EFE, GSTU3, AT2G17920, AT1G54820, IDD14, AT5G56530, AT1G44608, AT2G01220, AT1G15450, XPB2, AT5G14770, AT4G16447, AT5G38400, AT3G26511, NAC014, SRT2, AT1G68980, HCF106, AT2G05645, ABCB9, IIL1, AT5G08520, UBC12, NDC1,
AT3G44820, AT1G71420, PDF1.2c, SEX4, E2F3, AT3G25130, AT4G31265, AT1G23465, AT3G06770, AT5G60470, AT5G56260, AT5G10040, OVA1, AT3G18640, AT4G40040, AT3G28155, AT5G28040, AT1G12050, AT5G01250, AT4G33980, FEI1, PHP, CLE22, AT2G30710, IDA,
CLPS3, OFP12, CF9, AT5G42570, TMK1, AT3G59230, AT5G21090, ZIP1, AT2G35420, AT4G17900, AT3G19035, AGL65, AT2G40820, MIR157b, AT1G36730, AT2G40430, AT4G04650, NRAMP1, AT5G04350, CCR1, AT2G36355, AT1G16930, AT3G08600, AT1G26320, RAD23D,
AT5G64343, AT2G23450, ECHIA, ITN1, AT3G02880, BRL2, AT2G39710, AT2G47790, AT5G53410, AT5G43401, AT3G63270, AT5G22550, CYP709B1, AT5G56220, AT5G18403, U2.4, AT5G60142, STH, AT5G03250, AT1G05370, MEKK3, MEE23, AT3G46700, CYP98A9, AT1G80000,
AT3G19330, AT4G17670, AT4G09880, AT1G24095, CYP711A1, PIN4, AT1G27900, SPX3, DFB, YSL1, OCT1, CDPK6, AT1G55675, AT3G22770, AT2G45820, AT4G17280, AT4G14403, AT5G13760, AT5G40070, HB-8, GATA26, AT2G12405, AT1G67170, AT3G62650, CPUORF7,
ATG8E, AT3G28250, AT1G76800, GLR1.3, REV1, AT4G09360, AT3G07820, TBL28, RAD4, AT1G11380, AT1G74490, AT3G03460, AT2G22660, AT1G22170, AT3G13500, AT5G55055, AT1G76380, LUT1, MYB59, AT1G27200, CCH, AT5G47150, LETM2, AT3G07690, AT1G45403,
AT1G15370, AT3G05050, AT4G20040, AT5G24230, AT2G30940, AT2G01010, AT3G63020, AT3G17920, NRPB6A, GP ALPHA 1, AT1G26235, AT5G35753, AT1G17570, AT1G14455, PP2-A2, AT4G23380, AT5G37474, Prx37, NPSN13, AT2G42920, AT3G60850, ZFP1, GUS1, AT4G02690, AT3G09340,
WOX13, AT2G01710, AT4G23530, AT4G29200, AT3G14431, ABCA1, AT3G13930, LBD4, AT1G18745, CASP5, UGT78D2, AT2G28770, PAN, FAB1A, AT3G11740, AT4G03140, AT2G22345, BSK6, AT4G27560, AT2G34510, PATL1, AT5G49280, AT2G47250, VPS46.2, AT1G25570,
SOG1, CVP2, AT5G06120, AT1G21475, MSL9, AT5G02330, AT2G34040, AT5G08680, AT5G04380, GRP23, AT3G11210, AT3G44960, LCB1, DELTA-OAT, AT1G77680, AT3G21100, AT4G39110, SK2, AT3G16560, GH9C2, AT4G08345, PIP5K4, AT3G15490, AT1G69350, AT2G39280,
AT4G32390, AT5G16880, AT3G21300, ABCB15, AT1G18430, AT3G28540, AT1G26380, GRP18, AT4G36430, AT5G42680, RR16, DAR7, OFP5, AT2G41905, AT5G37478, IDL1, AT1G06840, AT4G21520, LBO1, AT5G67550, CSTF77, AT1G73950, AT5G26680, CYCB3;1, HIS4,
AT2G41800, KAN3, CPK6, AT3G57590, CJD1, AT3G42728, AT5G16810, AT1G71690, AT3G13310, PIP5K3, SLD2, AT1G63206, AT4G10265, AT3G26616, NUDT10, POL, LINC3, AT1G20800, AT3G52920, AT1G48510, RLP51, AT1G12660, AT3G11600, PBB2, AT3G44070,
OBP1, ABCD1, TT7, AT4G19180, AT5G54148, FLD, FOLB3, AAE12, MYB119, AT4G35320, AT5G03810, AT3G07290, MIF2, RPK2, SARD1, AT4G18940, emb1379, NAC090, AT3G43250, AT4G05497, AT2G37880, AT1G13380, GLR2.2, AT5G04730, GLR2.4,
MYB9, AT4G31450, MIR822, AT3G49930, MAP65-1, AT5G55580, ALDH3H1, HAT3, AT5G62620, AT2G33630, AT3G29797, AT1G53780, AT2G44120, AT5G64710, ATL5, AT1G63070, AT4G24430, AT1G63950, AT5G12470, AT3G27835, JAL34, AT5G22730, AT1G08315, AT1G68940, AT1G06440,
AT3G25233, AT5G18160, AT1G68430, AT1G49200, AT1G30170, AT1G24485, DAD1, MUM2, AT2G40116, AT1G11990, AT1G61095, AT1G31760, AT3G56370, AT1G32460, AT5G56100, AT1G27595, AT5G20810, AT5G26800, PUP5, SEC1B, AT5G66607, AT1G57610, ATBFRUCT1, AT4G12950, ROPGEF5,
CRK2, AT3G58800, AT1G68780, AT3G23360, ELF4, AT4G03010, AT5G16700, AT2G38410, AT1G69825, ATCHR12, AT1G12760, AT2G24140, LBD42, AT1G32930, AT2G02900, AT3G15970, AT3G28310, AT5G50450, AT2G38590, AT4G00895, AT3G50020, AAP7, AT4G22860, NPH4, SRF7,
AT1G55840, MPK16, AT5G54480, DTX35, WRKY4, PPAN, GAUT13, FAS2, BCAT7, AT1G70970, AT5G42895, OVA2, CYP702A3, DDF1, TOC75-IV, AT5G11990, AIRP2, OFP1, IMPA-7, AT5G17500, CKI1, ATCHX8, CSY2, AT3G16800, AT1G18265,
AT3G19085, AT5G12920, AT2G28315, AT1G19660, AT3G07720, AT1G21800, ACA10, AT3G04550, AT5G11130, AT1G55525, AT2G40290, AT1G76065, AT3G22020, AT3G51870, AT4G08035, FAF2, AT1G29810, AT5G06730, PIL2, MYB84, AT3G01310, AT1G69360, CYP71B30P, AT1G06610, AT2G37220,
ALDH2B4, AT2G46200, AT3G61610, AT5G29613, MYB58, PID, AT2G42970, AT1G03746, AT4G29033, AT3G49210, GID1C, UGT76E1, AT2G29910, AT4G22900, AT5G26080, AT5G41730, OMT1, TET5, AT5G08220, AT3G14860, AT5G09800, AT1G80940, AT4G19925, AT5G24760, AT3G51950,
AT2G36520, AT1G23910, AT1G65690, AT4G18205, UGP1, ZPR2, TT10, PPL1, ATTPS6, AT2G32090, AT5G03870, PRA1.F4, AT1G76190, AT2G45340, AT1G01500, AT5G56050, AT1G79990, SYP23, AT1G18460, AT4G26040, AT5G41130, AT3G45390, AT5G51570, AT1G30550, RAC2,
scpl31, RTFL2, AT5G46200, COP1, RLP29, AT3G05327, SRS5, AT4G32924, AT2G21640, AT1G28740, AT3G11230, AT3G62870, AT2G06020, AT2G31335, RPA2, AT4G02660, AT5G39380, AT5G61412, AT5G18420, CYCP4;1, AT5G52940, AT5G59900, NUDT8, RHA1A, GSL04,
AT3G17350, GR-RBP3, AT2G24330, EMB2279, AT5G64816, AT1G76405, CARA, AT1G02070, CYP96A12, LUP1, ATG18H, AT3G14595, AT3G05725, AT3G02290, ARL2, MIR418, AT1G72730, PDCB3, AT5G12930, SIG4, AT1G67420, PP2-B5, AT1G05577, AT5G51490, AT3G45200,
FPS1, AT5G25590, NAC088, AT5G40970, ENDO5, BZIP27, BOR1, AT1G56660, TLP1, ACHT4, AT3G09630, PRL, AT4G02480, AT5G40490, AT1G16430, AT3G45680, IAGLU, bZIP52, AT5G15725, AT2G05500, NCED3, AT4G11560, AT5G35450, RBL15, AT3G44090,
BG_PPAP, MBP1, HHP1, GBF6, AT2G37200, PFA-DSP1, STM, SCRL21, AT1G03720, AT3G42130, RDUF2, HTB4, AT5G17073, RPB5E, AT3G55430, TIM10, FRA8, AT2G06500, AT1G80630, AT1G09300, RPS6, AT3G08570, AT1G69485, AT3G03456, PTB3,
GLIP7, HB22, CH1, CPK25, AT5G03360, SVL2, AT5G41750, AT5G59260, AT3G01690, HMT-1, SPC98, AT3G02300, AT1G18070, AT5G47060, AT5G27890, EOL2, AT1G68730, AT1G11170, HYH, PIN3, AT1G16670, AT2G42320, NRT2.3, BGLU7, INV-E,
AT1G15180, VPS60.1, AT1G26970, SDS, AT1G78810, AT3G05975, CCP3, AT2G16200, AT3G53690, EEL, AT3G08610, BBX14, AT3G48131, AT5G32460, AT1G06050, AT1G70960, AT3G54780, AT1G80220, AT4G18930, AT3G13061, EIN3, AT1G29952, SSP4b, BME3, AT3G52561,
MIR166e, AT2G37420, AGT3, FOA1, AT3G06455, AT2G19850, AT3G25850, AT3G43430, STK, KLCR2, AT2G02515, AT2G16020, AT1G14686, BOU, AT1G76580, AT1G43171, MIR407, KCS5, AT5G05020, AT1G53633, AT5G47430, AT4G32860, AT5G40348, AT1G79260, AT5G41140,
AT1G78110, AT1G51520, CNGC14, PDIL2-2, AT3G14410, RBL14, AT5G03330, AT3G46600, CASP2, WOX4, UBQ10, AT5G53840, AT2G43445, GTE6, CP12-3, FZR2, AT4G10613, bZIP3, AT1G03920, AT2G39870, IQD25, AT1G14710, SPP2, AT3G45230, CP12-1,
AT1G67640, AT5G38570, AT3G55720, AT3G50810, AT1G50750, AT2G34670, AT5G19440, AT4G39290, SPL, AT1G22080, AT4G11810, AT1G12000, PRXQ, AT1G32090, AT5G14240, AT5G63410, COL9, AT5G01110, AT2G05910, DGK6, EDA40, AT5G59000, AT5G54660, MUB1, AT5G20580,
TET12, AT4G11680, AT5G01910, AT1G64920, NMD3, AT1G80540, ATU2AF65A, AT1G03620, ATL15, BSL2, AT5G22791, AT1G71430, AT3G04732, AT1G52140, AT3G47120, AT5G42050, AT5G41050, SCRL26, EXO70H5, AT2G41250, AT3G50390, AT3G46800, AT5G60700, AT1G71480, Iqd4,
AT1G76660, ATH1, AT1G18290, AT3G55190, AT1G15640, AT1G20015, AT1G08670, AT5G08240, AT1G05520, AT3G51720, NUB, AT1G02620, AT4G39810, AT1G15160, AT1G48180, AT3G54760, ECT7, ATCHX7, CRF4, AT5G43535, AT4G24565, ARO4, Tic20-V, CYCA3;4, AT5G23910,
AT5G06480, FQR1, AT1G69572, AT5G35525, AT3G50650, CDS4, ARK3, AT2G05810, AGL56, AT1G53282, CEV1, AT1G16870, AT3G52330, MEE40, SEX1, AT3G05600, AT3G07180, AT1G24575, AT3G12040, RGF2, AT1G20770, MIR172d, BGLU40, AT4G25170, RABA2D,
OCT2, AT1G24388, UMAMIT4, emb1427, AT5G37740, AT4G03827, AT1G69250, DRT112, AT1G73350, AT3G45285, AT3G58400, AT2G14690, emb2204, AT4G09160, AT1G61750, AT5G09840, SCI1, AT5G28052, WRKY39, AT2G05270, AT5G35580, AT1G73610, AT5G60400, emb2746, AT5G14920,
CLO4, AT1G49990, NF-YC9, AT5G38010, AT1G23770, AT5G41650, BSK10, AT5G12890, SRS3, GSTF11, AT3G52870, AT3G43431, PUM18, GAE4, AT2G31210, ECT3, AT5G37310, CDF2, AT1G64580, AT2G34240, AT1G52300, AT2G18240, AT2G23070, TBL14, PGI1,
AT5G02720, AT1G68400, ATCRT1, ENODL14, CLPB3, MFDX1, AT1G63660, MEE47, AT1G64355, AT1G53440, AT5G53144, AT5G55620, PUM4, AT4G29680, NRPB3, AT5G03590, GN, AT1G53660, WRKY18, AT2G17320, SUS3, AT4G18815, AT3G59510, AT5G09225, AT1G33910,
AT1G29160, AT3G47910, PSK4, AT2G22930, AT1G15240, POLGAMMA1, RIP4, AT3G09970, AT4G31695, AT4G28380, NIMIN-2, OPT5, AT1G14180, AT4G36270, UMAMIT9, AT4G28150, AT2G30220, AT1G11660, AT4G31280, AT4G39790, AT5G54020, PEI1, AT1G19480, AT4G13690, AT3G13660,
IQD5, AT4G28650, RIP2, AT1G62305, AT2G03580, AT2G37030, AT4G06490, RRP41, AT3G27809, AT2G47500, MIR163, iqd15, AT2G46360, ABI1, PXMT1, AT3G18020, MKK4, AGL62, AT2G24700, AT5G18260, AT3G06125, RLP7, AT1G61080, AtVEX1, AT1G05950,
AT1G28060, AT5G55060, XTH32, AT2G31800, AT1G32140, ENT4, AT3G57970, AT1G70944, AT5G45000, MOT2, HEMA2, AT3G21710, AT1G66480, SD2-5, AT5G46770, AT5G21030, ABC1, SKU5, MIR160c, ARF11, ARAC5, AT5G65290, AT3G56230, AT1G80870, AT1G36925,
AT3G21080, AT2G47150, AT4G14090, PHO1, AT4G37420, AT1G09500, AT1G62210, AT4G28410, AT1G17080, PTM, MTHFR2, AT1G10610, DHNAT1, AT1G13448, RD26, IAA18, AT5G47920, AT1G06060, AT1G28090, AT4G20970, PBC2, SHV3, AT2G17305, RPN12b, LCR23,
AT5G50011, UBL5, AGP23, BIK1, ATTPPA, AT5G45910, HPT1, DBR1, MYB79, ABCG22, AT1G69580, ATL63, TLP-3, AT5G38690, TBL43, AT1G07850, AT4G36750, scpl28, AT2G16750, AT3G14170, RH8, AT2G42450, AT2G27280, NF-YB8, AT5G62910,
AT1G20550, ABCG10, AT2G19210, AT5G16450, AT1G19170, TRFL5, AT2G41390, AT4G03635, AT3G25727, AT1G18773, OXS2, AT1G46840, HTA2, DDI1, AT1G72920, AT4G11450, AT3G61790, MIR771, UPL4, AT2G47670, IQD13, AT5G22850, THE1, AAE13, AT2G45590,
AT2G22220, CRK11, RGE1, AT5G50801, PAA1, TES, AT4G27890, SCR, AT3G45851, AT4G33230, AT2G14900, PEX3-1, ICU2, AT4G30040, AT5G04310, AT1G07690, HMA5, AT3G13650, AT5G56690, AT2G21560, AT2G28270, FAP2, PAL3, AUG4, AT1G75490,
AT3G43610, ACD2, AT3G28700, AT5G28160, ZIP7, AT1G57850, AT4G31620, LAC8, AT5G24600, AT2G03250, CO, AT1G71700, AT1G76070, AT1G06137, AT5G03230, MIR159a, AT1G78480, AT4G14350, AT5G20120, AT5G61490, AT1G10350, ROP9, VCS, AT1G58590, PRS,
LPR1, REV, UBC20, AT5G23460, BCE2, AT5G49610, AT3G12835, AT1G75760, JAZ11, AT4G15640, AT1G02360, AT5G15750, AT5G48290, TIC110, AT1G73770, AT5G49170, AT3G20898, AT4G36860, AT3G28610, NAC050, AT1G75070, AT5G18500, CYP71B32, AT2G40120, HMA3,
AT4G08176, MEE15, AT2G46572, AT4G22212, AT5G39480, MED19A, AT1G63820, AT4G04630, AT1G23270, AT1G70430, AT3G09505, AT2G34310, AT1G16750, GALS1, AT3G22104, ABCI17, CYP705A32, AT4G23490, AT3G22022, NAGS2, AT5G61330, AT4G27810, AT5G67290, AT1G67360, AAE2,
PLP6, RIC7, BBX30, AT1G58037, AT4G37380, AHP3, AT2G43440, AT1G16630, NADP-ME4, AT1G36732, AT5G06810, AT5G52010, AT5G42280, WRKY62, SCE1, SGR9, RPL9, AT4G17540, AT2G38610, NET1B, AT2G43760, AT1G63740, AT4G38660, AT2G18162, AT1G78265,
AT1G14630, MPPalpha, PUB17, CAD1, RTNLB3, IAA9, AT3G54150, AT1G48610, XIG, AT1G61370, AT5G14860, GAE5, NET4A, AIP2, AT2G04020, RIC6, ABCG1, AT5G15820, AT1G22600, MAC3A, AT1G22700, PDLP1, CAMBP25, CYP76C3, AT4G29490,
AtMYB103, AT1G43910, CNGC5, HSFB4, AT2G28660, AT5G46610, AT1G50020, MEE11, AT3G15300, MIR158b, CYCT1;2, PROPEP4, PUM19, AT3G51350, GSTU26, AT3G61010, AT1G16570, AT2G23780, AT4G30350, AT4G14096, AT1G15970, AT1G02150, MAPKKK16, AT1G07170, TRM30,
AT3G16010, BGLU11, ELF3, ACBP3, AT2G39851, HA11, SYP21, LHW, MMD1, AT5G47800, KAT1, AT3G05450, AT5G09463, AT3G46730, TAP38, AT3G11420, AT4G26701, AT4G33170, NIP7;1, ATRZ-1A, GLIP3, AT1G04380, Fh5, SWEET3, AT1G70130,
EMB3105, TUB9, AT1G12810, CYP72A7, AT4G08170, UBA1, SC3, AT3G43900, WOX14, PHT4;1, AT2G35155, AT1G26190, AT3G42770, PAP15, AT5G50915, AT4G34600, AT2G32200, ERD4, AT2G35390, AT3G48425, AT5G06685, AT4G32272, AT1G72500, TBL35, AT3G58760,
HEMA3, AT3G13800, RAB1C, AT1G56230, AT3G51690, sks12, NET1C, AT5G65980, SIP2;1, PMAT2, AT5G56745, AT5G04080, APL4, AT1G17610, AT5G20045, AT2G03180, AT3G27025, DRH1, AT2G19700, NYE1, AT3G11860, SPX4, ACR9, AT3G17380, AT2G32795,
AT3G04050, AT4G01460, MIR844, IPK2a, AT3G45430, AT2G01818, LBD8, AT3G04920, AT1G72580, AT2G05786, AT4G16105, AT1G30260, AT2G11620, C/VIF2, AT2G45360, AFB4, SUVR1, AT3G59540, ATG18G, AT3G08030, OTP86, MIR156e, CYP96A9, AT1G50950, AT5G49350,
KCS15, AT3G13630, AT2G07362, AT2G05760, eIF6B, AT1G80640, RIBA3, AT5G43240, AT2G03810, AT1G29730, AT1G20135, AT4G17760, AT7SL-1, AT1G55265, NAPRT1, AT1G48670, MEKK1, AT1G18770, AT2G39980, AT4G15660, AT4G03285, AT5G47790, AT1G08890, CIB1, LCR57,
AT2G14810, AT5G23850, AT3G26460, AT2G41330, AT1G36230, AT1G33340, AT4G27885, AT2G16592, AT2G28120, VAMP713, AT3G54290, FD3, LBD16, AT1G23940, AT4G22980, AT5G12320, AT1G50820, AT1G76290, AT5G42660, ARK2, RPN10, AT1G62500, AT1G29357, ARR7, AT2G47390,
RHB1A, MPK14, AT5G42860, ACHT2, AT5G38170, AT2G05580, AT1G20530, AT4G13600, AT5G47160, XTH8, WRKY48, FLA6, AT3G11490, AT1G07520, AT3G19460, PERK8, AT3G03730, AT3G05940, AT5G53730, AT3G44800, AT1G49475, AT5G35610, AT5G58340, AT2G37900, AT1G36240,
MYBC1, 4CL1, AT5G51880, AT4G31110, AT4G17998, AT1G07040, NPY2, AT5G03380, AT1G27240, AT4G20190, AT1G18871, AT1G32980, AT3G22720, DGK3, BAK1, AT1G77670, AT1G77400, ABI2, AT3G29255, AT4G15830, AT5G24430, AT5G38510, AT3G26935, AT1G35330, AT1G15420,
AT1G64610, DAR6, AT1G79640, STT3A, VOZ1, AT3G22580, KEA1, SK41, DEX1, AT1G02040, MIOX5, HAM1, AT3G22670, MYR1, AT5G03560, SHOT1, GGT1, GSTT2, NRPB12, IQD24, AT4G34975, ICDH, AT5G11770, NAC032, AT1G68220,
AT5G51470, AT1G72210, AT2G15440, AT1G77460, AT4G14251, AT1G15757, AT3G49450, C2, PUM2, UGT73C1, AT4G22730, ECA4, MEE66, APG7, AT3G49650, AT3G59440, AT1G19086, AT5G58110, AT1G68970, CIL, AT5G10630, AT1G13310, AT3G19800, AT1G66610, AT1G30050,
AT5G15260, AT1G78890, AT3G24040, AT2G44090, AT5G25360, AT5G03795, AT3G57990, WRKY41, AGL103, AT4G22110, AT5G11900, AT1G67930, AT3G07930, PME38, PYL7, AT4G23770, AT5G24010, UBC6, RGF8, CRY2, SSL1, EDA2, AT3G52740, AT5G03220, Fes1A,
JAZ5, VPS26B, AT5G41740, SPL7, AT4G21110, AT3G33528, AT1G31410, AT3G06142, AT5G46870, AT3G61389, HISN6B, AT5G24580, AT1G02370, AT3G63233, AT5G58640, AT5G38895, AT5G40640, AT3G54270, VDAC2, PR-1-LIKE, AT3G10610, AT1G29010, AT1G19010, AT1G54215, AT4G24320,
AT4G33110, AT1G02710, AT5G07710, KTF1, AT5G11020, AT5G40545, AT5G43745, AT3G57220, MYB19, GSTU22, AT2G03260, AT1G68850, AT4G32350, AT4G32670, AT1G62790, NRAMP2, CPK28, AT1G23510, CR4, AT1G20210, AT4G19220, AT3G12730, NF-YC3, LPPepsilon2, AT1G77405,
AT2G26600, AT3G58420, GRF2, AT4G27852, TBL26, NADP-ME3, ILL1, MYB92, AT2G01913, CHR38, AT5G53486, FTSZ2-1, MIR156d, FAD3, RPL, WRKY17, AT4G15720, AT3G62930, AT1G26680, AT3G47150, AT1G60640, SPL5, FNR2, AT4G09190, ATCSLC08,
HUA1, NAC085, AT2G37100, AT1G48090, AT1G51530, TASIR-ARF, AGL14, GSTF4, CYP78A9, LPPbeta, AT5G10830, PHT1;2, MYB33, AT3G26934, AT2G26267, CYP86B1, AT4G04670, AT2G17300, NAC004, AT2G27700, MLO2, AT2G15220, SDG14, DGK2, AT5G14011
